Organism: Homo sapiens
Source: DisGeNET, all sources
Class: Disease or Syndrome

Score below 0.1, mostly text-mined (10):
CXCL10 CXCL9 CCL13 CCL17 CCL18 CCL22 CCL24 IL17D MYDGF IL27

Disease: Mansonelliasis
UMLS: C0024759
